establishment of protein localization to peroxisome
Homo sapiens, Gene Ontology annotations

The directed movement of a protein to a specific location in a peroxisome.

Identifier: GO:0072663
Synonyms: establishment of protein localisation to peroxisome
Parent terms: is a establishment of protein localization to organelle
Child terms with annotated genes: protein targeting to peroxisome (9); protein import into peroxisome matrix (16); protein import into peroxisome membrane (6)
Aspect: biological process
Evidence codes: IMP mutant phenotype

Genes annotated directly (1):
- PEX19 (peroxisomal biogenesis factor 19): involved in, IMP (has input FIS1) PMID:18782765

Further genes annotated to more specific terms (20):
PEX5L PEX5 PEX1 ZFAND6 PEX13 PEX16 PEX39 PEX26 HACL1 PEX7 TRIM37 PEX3 RAB8B PEX10 PEX14 LONP2 PEX6 USP9X PEX12 PEX2
